Pathway: Thenalidine H1-Antihistamine Action
Species: Homo sapiens
Database: SMPDB, Enrichment Map gene sets
Identifier: SMP0062894

Genes (8):
GNAQ, GNB1, GNG2, HRH1, ITPR1, NFKB1, PLCB1, PRKCB
